duplication-1
Escherichia coli K-12, iModulonDB, PRECISE 278

Function: Large duplication of 129 genes during evolution
Category: Genomic Alterations
Method: independent component analysis of RNA-seq profiles; genes with weights of opposite sign move in opposite directions

Genes (84):
- galE (UDP-glucose 4-epimerase): weight +0.133
- galT (galactose-1-phosphate uridylyltransferase): weight +0.127
- bhsA (DUF1471 domain-containing multiple stress resistance outer membrane protein BhsA): weight +0.102
- yafY (inner membrane lipoprotein YafY): weight +0.097
- yfjJ (protein YfjJ): weight -0.097
- galP (galactose:H(+) symporter): weight +0.096
- galK (galactokinase): weight +0.095
- gpmM (2,3-bisphosphoglycerate-independent phosphoglycerate mutase): weight +0.092
- b3643_1: weight +0.092
- nlpA (lipoprotein-28): weight +0.089
- plaR (DNA-binding transcriptional repressor PlaR): weight +0.088
- galR (DNA-binding transcriptional dual regulator GalR): weight -0.084
- yibT (protein YibT): weight +0.083
- icdC (pseudo): weight +0.082
- trmH (tRNA (Gm18) 2'-O-methyltransferase): weight +0.081
- yciG (stress-induced bacterial acidophilic repeat motifs-containing protein YciG): weight -0.079
- secB (protein export chaperone SecB): weight +0.076
- selB (selenocysteyl-tRNA-specific translation elongation factor): weight +0.075
- coaD (pantetheine-phosphate adenylyltransferase): weight +0.075
- yicR (RadC-like JAB domain-containing protein YicR): weight +0.075
- recG (ATP-dependent DNA helicase RecG): weight +0.075
- gpsA (glycerol-3-phosphate dehydrogenase): weight +0.074
- grxC (reduced glutaredoxin 3): weight +0.074
- yibN (putative sulfurtransferase YibN): weight +0.073
- waaP (lipopolysaccharide core heptose (I) kinase): weight +0.073
- dinD (DNA damage-inducible protein D): weight +0.073
- setC (putative exporter SetC): weight +0.073
- napD (NapA signal peptide-binding chaperone NapD): weight -0.072
- bax (putative glycoside hydrolase Bax): weight +0.072
- selA (selenocysteine synthase): weight +0.072
- rfaD (ADP-L-glycero-D-mannoheptose 6-epimerase): weight +0.072
- waaF (ADP-heptose--LPS heptosyltransferase 2): weight +0.072
- slmA (nucleoid occlusion factor SlmA): weight +0.072
- yibL (DUF2810 domain-containing protein YibL): weight +0.071
- dut (dUTP diphosphatase): weight +0.070
- yicC (putative RNase adaptor protein YicC): weight +0.070
- spoT (bifunctional (p)ppGpp synthase/hydrolase SpoT): weight +0.070
- trmL (tRNA (cytidine/uridine-2'-O)-ribose methyltransferase): weight +0.069
- waaO (UDP-D-glucose:(glucosyl)LPS alpha-1,3-glucosyltransferase): weight +0.069
- rpmB (50S ribosomal subunit protein L28): weight +0.069
- gltS (glutamate:sodium symporter): weight +0.069
- yagE (2-dehydro-3-deoxygluconate aldolase): weight -0.068
- yibQ (divergent polysaccharide deacetylase domain-containing protein YibQ): weight +0.068
- waaQ (lipopolysaccharide core heptosyltransferase 3): weight +0.068
- wecH (O-acetyltransferase WecH): weight +0.067
- kbl (2-amino-3-ketobutyrate CoA ligase): weight +0.067
- waaZ (lipopolysaccharide core biosynthesis protein WaaZ): weight +0.067
- rpmG (50S ribosomal subunit protein L33): weight +0.067
- dfp (fused 4'-phosphopantothenoylcysteine decarboxylase and phosphopantothenoylcysteine synthetase): weight +0.067
- yicL (putative transporter YicL): weight +0.067
- yicN (DUF1198 domain-containing protein YicN): weight +0.067
- yhfL (DUF4223 domain-containing lipoprotein YhfL): weight -0.066
- yiaD (PF13488 family lipoprotein YiaD): weight +0.066
- cysE (serine acetyltransferase): weight +0.066
- waaG (lipopolysaccharide glucosyltransferase I): weight +0.066
- rpoZ (RNA polymerase subunit omega): weight +0.066
- xanP (xanthine:H(+) symporter XanP): weight +0.066
- tdh (threonine dehydrogenase): weight +0.065
- waaU (putative ADP-heptose:LPS heptosyltransferase 4): weight +0.065
- waaJ (UDP-glucose:(glucosyl)LPS alpha-1,2-glucosyltransferase): weight +0.065
- waaB (UDP-D-galactose:(glucosyl)lipopolysaccharide-1,6-D-galactosyltransferase): weight +0.065
- yicH (AsmA family protein YicH): weight +0.065
- yicS (uncharacterized protein YicS): weight +0.065
- flxA (PF14282 family protein FlxA): weight -0.064
- glyS (glycine--tRNA ligase): weight +0.064
- glyQ (glycine--tRNA ligase subunit alpha): weight +0.064
- yibI (DUF3302 domain-containing protein YibI): weight +0.064
- envC (murein hydrolase activator EnvC): weight +0.064
- htrL (protein HtrL): weight +0.064
- waaY (lipopolysaccharide core heptose (II) kinase): weight +0.064
- bisC (biotin sulfoxide reductase): weight +0.063
- insK (IS150 conserved protein InsB): weight +0.063
- yiaU (DNA-binding transcriptional activator YiaU): weight +0.063
- waaC (ADP-heptose:LPS heptosyltransferase 1): weight +0.063
- nepI (purine ribonucleoside exporter): weight +0.063
- adiY (DNA-binding transcriptional activator AdiY): weight -0.063
- galM (galactose-1-epimerase): weight +0.062
- ygiL (putative fimbrial protein YgiL): weight +0.062
- ghrB (glyoxylate reductase): weight +0.062
- yibJ (pseudo): weight +0.062
- waaA (KDO transferase): weight +0.062
- ligB (DNA ligase B): weight +0.062
- yicI (alpha-D-xyloside xylohydrolase): weight +0.062
- ysaA (putative electron transport protein YsaA): weight +0.061
